Organism: Xenopus tropicalis
Source: Alliance of Genome Resources disease annotations
Evidence codes: IEA electronic annotation

Associated genes (1):
- atp9a (ATPase, class II, type 9A): implicated via orthology, IEA based on ATP9A (Hsa), Atp9a (Mmu)

Disease: neurodevelopmental disorder with poor growth and behavioral abnormalities
An autosomal recessive intellectual developmental disorder that is characterized by global developmental delay, moderately to severely impaired intellectual development, often with absent speech, and behavioral abnormalities, including hyperactivity, short attention span, and ADHD and that has material basis in homozygous or compound heterozygous mutation in the ATP9A gene on chromosome 20q13.
Identifier: DOID:0081444
Synonyms: NEDGBA
Parent terms: is a autosomal recessive intellectual developmental disorder; is a Growth Disorders
